# PD179588

Organism: Homo sapiens
Source: Probes & Drugs

Targets (4):
- CYP11B2 (cytochrome P450 family 11 subfamily B member 2): cellular pActivity 7.51
- CYP11B1 (cytochrome P450 family 11 subfamily B member 1): cellular pActivity 7.65
- CYP19A1 (cytochrome P450 family 19 subfamily A member 1): biochemical pActivity 6.01
- CYP17A1 (cytochrome P450 family 17 subfamily A member 1): biochemical pActivity 6.89
